Organism: Homo sapiens
Source: miEAA, miRTarBase mature

microRNAs (2):
- hsa-miR-15b-5p
- hsa-miR-769-3p

microRNA set: HNRNPH3
